# ATP:ATP adenylyltransferase activity

Organism: Drosophila melanogaster
Source: Gene Ontology annotations
Aspect: molecular function
Evidence codes: ISS sequence or structural similarity

Catalysis of the reaction: 2 ATP + H+ = diphosphate + P(1),P(4)-bis(5'-adenosyl)tetraphosphate.

Genes annotated directly (1):
- GlyRS (Glycyl-tRNA synthetase): enables, ISS

Identifier: GO:0141192
Parent terms: is a adenylyltransferase activity
